Organism: Mus musculus
Source: MSigDB 2026.2.Mm, Mammalian Phenotype Ontology

Members (5):
- Cd59a (CD59a antigen)
- Gsk3b (glycogen synthase kinase 3 beta)
- Map3k12 (mitogen-activated protein kinase kinase kinase 12)
- Mdga2 (MAM domain containing glycosylphosphatidylinositol anchor 2)
- Nos1 (nitric oxide synthase 1, neuronal)

Set: MP_ABNORMAL_WALLERIAN_DEGENERATION
any anomaly in the process of progressive degeneration of axons distal to an injury
Exact source: MP:0010653
